SCF ubiquitin ligase complex (GO:0019005)
Caenorhabditis elegans, WormEnrichr library Coexpression Predicted GO Cellular Component 2018

Set type: genes predicted for the term from their co-expression with genes already linked to it

Genes (65):
- ify-1 (Securin-like protein)
- cyb-1 (G2/mitotic-specific cyclin-B1)
- lab-1 (Long arms of the bivalent protein 1)
- smn-1 (Tudor domain-containing protein)
- mrg-1 (Mortality factor related protein 1)
- zfp-2 (Zinc finger protein zfp-2)
- tbp-1 (TATA-box-binding protein)
- cyb-2.2 (Cyclin N-terminal domain-containing protein)
- snpc-1.1 (snRNA-activating protein complex subunit 1)
- mex-6 (Zinc finger protein mex-6)
- rsa-1 (Serine/threonine-protein phosphatase 2A regulatory subunit rsa-1)
- pigc-1 (Phosphatidylinositol N-acetylglucosaminyltransferase subunit C)
- cec-3 (Chromo domain-containing protein cec-3)
- eaf-1 (Ell-associated factor Eaf)
- gna-2 (glucosamine-phosphate N-acetyltransferase)
- rmd-1 (Regulator of microtubule dynamics protein 1)
- F56F11.4 (AAA+ ATPase domain-containing protein)
- pri-2 (DNA primase large subunit)
- apc-10 (Anaphase-promoting complex subunit 10)
- tads-1 (Replication termination factor 2)
- zhit-1 (HIT-type domain-containing protein)
- sut-6 (FHA domain-containing protein)
- gtf-2H2C (General transcription factor IIH subunit 2)
- dnj-23 (J domain-containing protein)
- R05D3.8 (Putative RNA-binding protein R05D3.8)
- act-2 (Actin-2)
- pir-1 (RNA/RNP complex-1-interacting phosphatase homolog)
- rfc-1 (Replication factor C subunit 1)
- cic-1 (Cyclin-C)
- ubc-9 (SUMO-conjugating enzyme UBC9)
- pcn-1 (Proliferating cell nuclear antigen)
- dvc-1 (DNA-dependent metalloprotease dvc-1)
- gcna-1 (Germ cell nuclear acidic-1 protein)
- rpb-3 (DNA-directed RNA polymerase RpoA/D/Rpb3-type domain-containing protein)
- T12C9.7 (CYCLIN domain-containing protein;Cyclin-like domain-containing protein)
- rfc-3 (Replication factor C subunit 3)
- gut-2 (U6 snRNA-associated Sm-like protein LSm2)
- F25H8.2 (H/ACA ribonucleoprotein complex non-core subunit NAF1)
- ruvb-1 (RuvB-like 1)
- dscc-1 (Sister chromatid cohesion protein DCC1)
- pafo-1 (RNA polymerase II-associated factor 1 homolog)
- ran-1 (GTP-binding nuclear protein ran-1)
- fzy-1 (WD repeat-containing protein fzy-1)
- lipt-1 (BPL/LPL catalytic domain-containing protein)
- meg-2 (Protein meg-2)
- tsp-12 (Tetraspanin-12)
- nfyc-1 (Nuclear transcription factor Y subunit nfyc-1)
- tut-2 (Cytoplasmic tRNA 2-thiolation protein 2)
- fndc-1 (FUN14 domain-containing protein fndc-1)
- sna-1 (Small Nuclear RNA (snRNA) Associated protein)
- ssup-72 (RNA polymerase II subunit A C-terminal domain phosphatase ssup-72)
- cdk-1 (Cyclin-dependent kinase 1)
- gphr-1 (Golgi pH regulator)
- swd-2.2 (WD_REPEATS_REGION domain-containing protein)
- sas-5 (Spindle assembly abnormal protein 5)
- C01G5.5 (NADP-dependent oxidoreductase domain-containing protein)
- spn-4 (RRM domain-containing protein)
- air-1 (Aurora kinase)
- pos-1 (RNA-binding protein pos-1)
- mis-12 (uncharacterized protein)
- pqn-51 (Prion-like-(Q/N-rich)-domain-bearing protein)
- pid-1 (Protein pid-1)
- madf-8 (MADF domain-containing protein)
- C45G9.2 (putative tRNA-dihydrouridine synthase-like protein C45G9.2)
- mdf-2 (HORMA domain-containing protein;Mitotic spindle assembly checkpoint protein MAD2A)
